Organism: Homo sapiens
Source: Rat Genome Database disease ontology annotations
Evidence codes: IAGP association of genotype and phenotype

Genes annotated directly (1):
- CFAP58 (cilia and flagella associated protein 58): IAGP from ClinVar; IAGP from OMIM; IAGP from ClinVar PMID:25741868

Disease: spermatogenic failure 49
A spermatogenic failure characterized by multiple morphologic abnormalities of the sperm flagella resulting in markedly reduced or no progressive motility that has material basis in homozygous or compound heterozygous mutation in the CFAP58 gene on chromosome 10q25.1.
Identifier: DOID:0112271
Synonyms: CFAP58-RELATED DISORDER; SPGF49
Parent terms: is a autosomal recessive disease; is a spermatogenic failure
